Organism: Homo sapiens
Source: miEAA, miRPathDB GO Biological process mature

microRNAs (3):
- hsa-miR-448
- hsa-miR-198
- hsa-miR-101-3p

microRNA set: cell differentiation in hindbrain
